# chromatin remodeling

Organism: Mus musculus
Source: Gene Ontology annotations
Aspect: biological process
Further genes annotated only to more specific terms: 335
Evidence codes: IBA biological aspect of ancestor; IC inferred by curator; IDA direct assay; IEA electronic annotation; IGI genetic interaction; IMP mutant phenotype; IPI physical interaction; ISO sequence orthology; ISS sequence or structural similarity; NAS non-traceable author statement; TAS traceable author statement

A dynamic process of chromatin reorganization resulting in changes to chromatin structure. These changes allow DNA metabolic processes such as transcriptional regulation, DNA recombination, DNA repair, and DNA replication.

Genes annotated directly (108):
- Usp10 (ubiquitin specific peptidase 10): acts upstream of or within, ISO
- Cebpg (CCAAT/enhancer binding protein gamma): involved in, TAS PMID:7963564
- Smarcd2 (SWI/SNF related BAF chromatin remodeling complex subunit D2): involved in, NAS PMID:10078207; IEA; ISO
- Pax6 (paired box 6): involved in, IMP PMID:30186101
- Men1 (multiple endocrine neoplasia 1): acts upstream of or within, IMP (occurs in fibroblast; has input Igfbp2) PMID:15044367; IGI with Chd1 (occurs in myeloid cell) PMID:16415155
- Bicral (BRD4 interacting chromatin remodeling complex associated protein like): involved in, NAS PMID:29374058
- Baz2a (bromodomain adjacent to zinc finger domain, 2A): acts upstream of or within, IGI with Smarca5 PMID:11532953
- Chd1l (chromodomain helicase DNA binding protein 1-like): involved in, IEA; ISS; IBA; ISO
- Irf4 (interferon regulatory factor 4): acts upstream of or within, IMP PMID:16428437
- Smarcd3 (SWI/SNF related BAF chromatin remodeling complex subunit D3): involved in, NAS PMID:10078207; IEA; ISO
- Chd7 (chromodomain helicase DNA binding protein 7): acts upstream of or within, IMP (occurs in heart) PMID:26102480 | involved in, IBA
- Gatad2a (GATA zinc finger domain containing 2A): involved in, IBA; ISO
- Chd5 (chromodomain helicase DNA binding protein 5): involved in, IEA; ISS; IBA; ISO
- Actl6a (actin-like 6A): acts upstream of or within, IDA PMID:9845365 | involved in, NAS PMID:10078207; NAS PMID:29374058; IBA; IEA; 1 more
- Zfp827 (zinc finger protein 827): involved in, ISS; IBA; ISO
- Ddx21 (DExD box helicase 21): involved in, NAS PMID:12769854
- Rbbp7 (retinoblastoma binding protein 7, chromatin remodeling factor): acts upstream of or within, TAS PMID:14645126 | involved in, IBA; IEA; ISO
- Klf1 (Kruppel-like transcription factor 1 (erythroid)): acts upstream of or within, IDA PMID:15489291
- Rbbp4 (retinoblastoma binding protein 4, chromatin remodeling factor): acts upstream of or within, TAS PMID:14645126 | involved in, ISS; IBA; IEA; ISO
- Smarca4 (SWI/SNF related, matrix associated, actin dependent regulator of chromatin, subfamily a, member 4): acts upstream of or within, IMP PMID:16287714 | involved in, NAS PMID:10078207; NAS PMID:29374058; ISO; IEA
- Hira (histone cell cycle regulator): involved in, IEA; IBA
- Tbr1 (T-box brain transcription factor 1): involved in, IMP PMID:30186101
- Smarcb1 (SWI/SNF related BAF chromatin remodeling complex subunit B1): involved in, NAS PMID:10078207; IEA; IBA; ISO
- Satb1 (special AT-rich sequence binding protein 1): acts upstream of or within, IMP PMID:21930775 | involved in, IEA; IBA
- Npm2 (nucleophosmin/nucleoplasmin 2): acts upstream of or within, IMP PMID:12714744 | involved in, ISS; IBA; IEA; ISO
- Bcl7b (B cell CLL/lymphoma 7B): involved in, NAS PMID:10078207; NAS PMID:29374058
- Kat2b (K(lysine) acetyltransferase 2B): involved in, ISS; IBA; IEA; ISO
- Msl1 (male specific lethal 1): involved in, IDA PMID:24913909; IBA
- Ss18 (SS18, subunit of BAF chromatin remodeling complex): involved in, NAS PMID:29374058
- Tnp1 (transition protein 1): involved in, ISS; IBA; ISO
- Myo1c (myosin IC): involved in, NAS PMID:12769854
- Dek (DEK proto-oncogene): involved in, NAS PMID:12769854; IBA
- Fam170a (family with sequence similarity 170, member A): involved in, IMP PMID:39868537
- Znhit1 (zinc finger, HIT domain containing 1): involved in, IMP PMID:29138493; IEA
- Brd9 (bromodomain containing 9): involved in, NAS PMID:29374058
- Sf3b1 (splicing factor 3b, subunit 1): involved in, NAS PMID:12769854
- Kdm6b (KDM1 lysine (K)-specific demethylase 6B): involved in, IMP PMID:21095589
- Arid1b (AT-rich interaction domain 1B): acts upstream of or within, IC PMID:23785148 | involved in, IEA
- Baz1b (bromodomain adjacent to zinc finger domain, 1B): acts upstream of or within, IDA PMID:11980720 | involved in, IDA PMID:11980720; NAS PMID:12769854; NAS PMID:19092802; IEA; 2 more
- Chek1 (checkpoint kinase 1): involved in, IDA PMID:18243098
- Ttf1 (transcription termination factor, RNA polymerase I): acts upstream of or within, IDA PMID:9049305
- Smarca2 (SWI/SNF related BAF chromatin remodeling complex subunit ATPase 2): involved in, NAS PMID:10078207; NAS PMID:29374058
- Per2 (period circadian clock 2): involved in, IMP PMID:21680841
- Pbrm1 (polybromo 1): involved in, NAS PMID:10078207; IEA; IBA
- Nr5a2 (nuclear receptor subfamily 5, group A, member 2): involved in, IMP PMID:37935903; IDA PMID:38409506; IMP PMID:39361745; ISO
- Smarca1 (SNF2 related chromatin remodeling ATPase 1): involved in, NAS PMID:34197713; IEA; ISS; ISO
- Actb (actin, beta): involved in, NAS PMID:10078207; NAS PMID:29374058
- Brd7 (bromodomain containing 7): involved in, NAS PMID:10078207
- Bicra (BRD4 interacting chromatin remodeling complex associated protein): involved in, NAS PMID:29374058
- Brdt (bromodomain, testis-specific): acts upstream of or within, IDA PMID:12861021 | involved in, IDA PMID:19794495; IBA; ISO
- Satb2 (special AT-rich sequence binding protein 2): acts upstream of or within, IDA PMID:18255031 | involved in, IEA; IBA
- Mta2 (metastasis-associated gene family, member 2): acts upstream of or within, TAS PMID:14645126 | involved in, IEA; ISO
- Dpf1 (double PHD fingers 1): involved in, NAS PMID:10078207
- Tcf3 (transcription factor 3): acts upstream of or within, IMP (occurs in precursor B cell) PMID:16428437
- Riox1 (ribosomal oxygenase 1): acts upstream of or within, TAS PMID:14742713
- Smarce1 (SWI/SNF related BAF chromatin remodeling complex subunit E1): involved in, NAS PMID:10078207; IEA; ISO
- Dpf2 (double PHD fingers 2): involved in, NAS PMID:10078207
- Scmh1 (Scm polycomb group homolog 1): acts upstream of or within, IMP (occurs in spermatocyte) PMID:17215307
- Foxp3 (forkhead box P3): acts upstream of or within, IDA (occurs in CD4-positive, alpha-beta T cell) PMID:17028180
- Bcl7a (B cell CLL/lymphoma 7A): involved in, NAS PMID:10078207; NAS PMID:29374058
- Chtop (chromatin target of PRMT1): involved in, ISS; IBA; IEA; ISO
- Gata3 (GATA binding protein 3): acts upstream of or within, IDA PMID:15087456; IMP PMID:15087456; IDA PMID:21867929
- Pwwp2a (PWWP domain containing 2A): involved in, IMP PMID:30228260; IMP PMID:33235983; IEA; ISO
- Rere (arginine glutamic acid dipeptide (RE) repeats): acts upstream of or within, IPI with Hdac1 PMID:14645126
- Ezh1 (enhancer of zeste 1 polycomb repressive complex 2 subunit): involved in, IDA PMID:19026781; IEA
- Kdm6a (lysine (K)-specific demethylase 6A): involved in, IMP PMID:21095589
- Eomes (eomesodermin): involved in, IMP PMID:30186101
- Arid1a (AT-rich interaction domain 1A): acts upstream of or within, IMP PMID:18448678 | involved in, NAS PMID:10078207; IEA; ISO
- Dpf3 (double PHD fingers 3): involved in, NAS PMID:10078207
- Hnf1a (HNF1 homeobox A): acts upstream of or within, IMP PMID:11733582 | involved in, IMP PMID:12367519
- Kdm2a (lysine (K)-specific demethylase 2A): involved in, IBA; IEA
- Padi4 (peptidyl arginine deiminase, type IV): involved in, IMP PMID:24463520; IBA
- Jdp2 (Jun dimerization protein 2): acts upstream of or within, IGI with Hdac3 PMID:17464331
- Actr5 (ARP5 actin-related protein 5): involved in, IBA; ISO
- Morf4l1 (mortality factor 4 like 1): acts upstream of or within, TAS PMID:11290425
- Pabpc1l (poly(A) binding protein, cytoplasmic 1-like): acts upstream of or within, IDA (occurs in oocyte) PMID:26134869; IMP (occurs in oocyte) PMID:26134869
- Bcl7c (B cell CLL/lymphoma 7C): involved in, NAS PMID:10078207; NAS PMID:29374058
- Brd4 (bromodomain containing 4): involved in, IBA; ISO
- Smyd1 (SET and MYND domain containing 1): acts upstream of or within, IPI with Hdac1 PMID:11923873
- Nfkbiz (nuclear factor of kappa light polypeptide gene enhancer in B cells inhibitor, zeta): involved in, IDA PMID:27129283; IMP PMID:27129283
- Smarcc2 (SWI/SNF related BAF chromatin remodeling complex subunit C2): involved in, NAS PMID:10078207; ISO
- Foxa1 (forkhead box A1): involved in, IDA PMID:15748903
- Chd8 (chromodomain helicase DNA binding protein 8): involved in, IEA; ISS; IBA
- Sirt6 (sirtuin 6): acts upstream of or within, ISO | involved in, IEA; ISO
- Baz1a (bromodomain adjacent to zinc finger domain 1A): acts upstream of or within, TAS PMID:11980720 | involved in, IEA; ISO
- Hells (helicase, lymphoid specific): acts upstream of or within, IMP PMID:11711429
- Trp63 (transformation related protein 63): acts upstream of or within, IMP PMID:21930775
- Smarcd1 (SWI/SNF related BAF chromatin remodeling complex subunit D1): involved in, NAS PMID:10078207; NAS PMID:29374058; IEA; ISO
- Cecr2 (CECR2, histone acetyl-lysine reader): involved in, NAS PMID:34197713; IEA; ISO
- Pax7 (paired box 7): acts upstream of or within, IMP PMID:23070814
- Actl6b (actin-like 6B): involved in, NAS PMID:10078207; NAS PMID:29374058; IBA; IEA; 1 more
- Smarca5 (SNF2 related chromatin remodeling ATPase 5): acts upstream of or within, IGI with Baz2a PMID:11532953; IDA PMID:11980720 | involved in, IDA PMID:11980720; NAS PMID:12769854; NAS PMID:34197713; IEA; 1 more
- Arid2 (AT-rich interaction domain 2): involved in, NAS PMID:10078207; IBA; IEA; ISO
- Phf10 (PHD finger protein 10): involved in, NAS PMID:10078207
- Brpf1 (bromodomain and PHD finger containing, 1): involved in, IMP PMID:27939640; IBA; ISO
- Bmi1 (Bmi1 proto-oncogene, polycomb ring finger): involved in, ISS; IEA
- Ercc6 (excision repair cross-complementing rodent repair deficiency, complementation group 6): involved in, NAS PMID:12769854
- Mybbp1a (MYB binding protein (P160) 1a): involved in, NAS PMID:12769854
- Ep300 (E1A binding protein p300): involved in, IMP PMID:16325578; IEA
- Smarcc1 (SWI/SNF related BAF chromatin remodeling complex subunit C1): involved in, NAS PMID:10078207; NAS PMID:29374058; IEA; ISO
- Hmg20b (high mobility group 20B): involved in, TAS PMID:10486208
- Per1 (period circadian clock 1): involved in, IMP PMID:21680841
- Sfpq (splicing factor proline/glutamine rich (polypyrimidine tract binding protein associated)): involved in, IMP PMID:21680841
- Pwwp2b (PWWP domain containing 2B): involved in, IMP PMID:30228260; IEA
- Setd4 (SET domain containing 4): involved in, IDA PMID:31376731; IBA
- Brcc3 (BRCA1/BRCA2-containing complex, subunit 3): involved in, IDA PMID:34180153
- Mysm1 (myb-like, SWIRM and MPN domains 1): involved in, ISS; IBA; IEA; ISO
- Chd1 (chromodomain helicase DNA binding protein 1): acts upstream of or within, IGI with Men1 (occurs in myeloid cell) PMID:16415155 | involved in, IEA; ISO

Genes annotated directly: involved in, IEA (100):
Ash1l, Atm, Atr, Atxn3, Aurka, Aurkb, Brca2, Bub1, Cdk1, Cdk2, Cdk5, Chrna4, Clock, Crebbp, Dcaf1, Dmap1, Eya1, Eya2, Eya3, Ezh2, Fbl, Fbll1, Gatad1, Gtf3c4, Haspin,
Hdac10, Hipk4, Hltf, Hr, Huwe1, Ing3, Ing4, Jak2, Jmjd1c, Kat14, Kdm3a, Kdm3b, Kdm8, Kmt2c, Kmt5b, Kmt5c, Map3k7, Meaf6, Mecom, Med24, Mettl8, Mier2, Mst1, Myd88, Naa40,
Naa50, Nat8f3, Nat8f7, Ncoa3, Nsd1, Nsd2, Nsd3, Ntmt1, Oga, Phf7, Pkm, Pkn1, Prdm13, Prdm16, Prdm2, Prdm6, Prdm8, Prdm9, Prkaa1, Prkaa2, Prkaca, Prkca, Prkcb, Rad23a, Rad23b,
Riox2, Rnf20, Rps6ka4, Rps6ka5, Rsbn1, Setbp1, Setd1b, Setd3, Setd5, Setd6, Setd7, Sirt3, Sirt4, Sirt5, Slk, Smyd2, Taf1, Taf10, Taf9, Tgm2, Trp53bp1, Usp16, Usp22, Usp36, Usp49

Genes annotated directly: involved in, ISO (14):
Daxx, Hdac2, Hdac4, Mcrs1, Morc2b, Mta1, Mta3, Nr3c1, Pole3, Prmt5, Ube2a, Uchl5, Zfp110, Zfp369

Genes annotated directly: involved in, IBA; IEA; ISO (7):
Ruvbl1, Ruvbl2, Chrac1, Atrx, Prmt6, Kdm2b, Gatad2b

Genes annotated directly: involved in, ISS; IEA; ISO (15):
BC004004 Iws1 Mbd2 Mier1 Nudt5 Pcgf1 Pcgf6 Phc1 Sox9 Suds3 Top1 Vrk1 Wac Zbtb1 Zbtb7a

Genes annotated directly: involved in, IEA; ISO (20):
- Rnf2 (ring finger protein 2)
- Hdac1 (histone deacetylase 1)
- Pih1d1 (PIH1 domain containing 1)
- Actr8 (ARP8 actin-related protein 8)
- Tfpt (TCF3 (E2A) fusion partner)
- Skp1 (S-phase kinase-associated protein 1)
- Rsf1 (remodeling and spacing factor 1)
- Smarcad1 (SNF2 related chromatin remodeling ATPase with DExD box 1)
- Nfrkb (nuclear factor related to kappa B binding protein)
- Paxip1 (PAX interacting (with transcription-activation domain) protein 1)
- Rybp (RING1 and YY1 binding protein)
- Bptf (bromodomain PHD finger transcription factor)
- Yy1 (YY1 transcription factor)
- Jmjd6 (jumonji domain containing 6)
- Bcor (BCL6 interacting corepressor)
- Ring1 (ring finger protein 1)
- Ino80d (INO80 complex subunit D)
- Mbd3 (methyl-CpG binding domain protein 3)
- Nipbl (NIPBL cohesin loading factor)
- Ino80b (INO80 complex subunit B)

Genes annotated directly: involved in, ISS; ISO (9):
Coprs, Morc2a, Myc, Pak1, Pcgf2, Pml, Rest, Suv39h2, Tet1

Genes annotated directly: involved in, IBA (48):
Kdm4c, Prmt2, Npm1, Hmgb2, Hcfc1, Phf2, Hmgb1, Jarid2, Phf14, Kdm4b, Vps72, Brpf3, Cfdp1, Hdgfl2, Jade1, Yeats2, Actr6, Kat2a, Hmgb4, Brd2, Jade3, Kdm5a, Jade2, Brd3, Prmt8,
Chd6, Carm1, Prmt1, Kdm5b, Kdm4d, Srcap, Kdm4a, Kdm5d, Phf8, Prmt9, Kdm5c, Kdm7a, Padi2, Yeats4, Prmt3, Psip1, Prmt7, Npm3, Hcfc2, Brd1, Mllt10, Tada2a, Hdgf

Genes annotated directly: involved in, IEA; IBA; ISO (5):
- Chd3 (chromodomain helicase DNA binding protein 3)
- Chd4 (chromodomain helicase DNA binding protein 4)
- Ino80c (INO80 complex subunit C)
- Ino80 (INO80 complex subunit)
- Ino80e (INO80 complex subunit E)

Complexes and other annotated entities (55):
- B-WICH chromatin remodelling complex: involved in, NAS PMID:12769854
- Brain-specific SWI/SNF ATP-dependent chromatin remodeling complex, ARID1A-SMARCA2 variant: involved in, NAS PMID:10078207
- Brain-specific SWI/SNF ATP-dependent chromatin remodeling complex, ARID1A-SMARCA4 variant: involved in, NAS PMID:10078207
- Brain-specific SWI/SNF ATP-dependent chromatin remodeling complex, ARID1B-SMARCA2 variant: involved in, NAS PMID:10078207
- Brain-specific SWI/SNF ATP-dependent chromatin remodeling complex, ARID1B-SMARCA4 variant: involved in, NAS PMID:10078207
- CERF chromatin remodelling complex, Smarca1 variant: involved in, NAS PMID:34197713
- CERF chromatin remodelling complex, Smarca5 variant: involved in, NAS PMID:34197713
- Embryonic stem cell-specific SWI/SNF ATP-dependent chromatin remodeling complex: involved in, NAS PMID:10078207
- eNoSc complex: involved in, IEA
- GBAF (SWI/SNF) ATP-dependent chromatin remodeling complex, ACTL6A-BICRA-SMARCA2 variant: involved in, NAS PMID:29374058
- GBAF (SWI/SNF) ATP-dependent chromatin remodeling complex, ACTL6A-BICRA-SMARCA4 variant: involved in, NAS PMID:29374058
- GBAF (SWI/SNF) ATP-dependent chromatin remodeling complex, ACTL6A-BICRAL-SMARCA2 variant: involved in, NAS PMID:29374058
- GBAF (SWI/SNF) ATP-dependent chromatin remodeling complex, ACTL6A-BICRAL-SMARCA4 variant: involved in, NAS PMID:29374058
- GBAF (SWI/SNF) ATP-dependent chromatin remodeling complex, ACTL6B-BICRA-SMARCA2 variant: involved in, NAS PMID:29374058
- GBAF (SWI/SNF) ATP-dependent chromatin remodeling complex, ACTL6B-BICRA-SMARCA4 variant: involved in, NAS PMID:29374058
- GBAF (SWI/SNF) ATP-dependent chromatin remodeling complex, ACTL6B-BICRAL-SMARCA2 variant: involved in, NAS PMID:29374058
- GBAF (SWI/SNF) ATP-dependent chromatin remodeling complex, ACTL6B-BICRAL-SMARCA4 variant: involved in, NAS PMID:29374058
- General transcription factor complex TFIID, Taf4b variant: involved in, IEA
- MORF2 histone acetyltransferase complex: involved in, IEA
- MORF3 histone acetyltransferase complex: involved in, IEA
- MOZ2 histone acetyltransferase complex: involved in, IEA
- MOZ3 histone acetyltransferase complex: involved in, IEA
- Muscle cell-specific SWI/SNF ATP-dependent chromatin remodeling complex, ACTL6A-ARID1A-SMARCA2 variant: involved in, NAS PMID:10078207
- Muscle cell-specific SWI/SNF ATP-dependent chromatin remodeling complex, ACTL6A-ARID1A-SMARCA4 variant: involved in, NAS PMID:10078207
- Muscle cell-specific SWI/SNF ATP-dependent chromatin remodeling complex, ACTL6A-ARID1B-SMARCA2 variant: involved in, NAS PMID:10078207
- Muscle cell-specific SWI/SNF ATP-dependent chromatin remodeling complex, ACTL6A-ARID1B-SMARCA4 variant: involved in, NAS PMID:10078207
- Muscle cell-specific SWI/SNF ATP-dependent chromatin remodeling complex, ACTL6B-ARID1A-SMARCA2 variant: involved in, NAS PMID:10078207
- Muscle cell-specific SWI/SNF ATP-dependent chromatin remodeling complex, ACTL6B-ARID1A-SMARCA4 variant: involved in, NAS PMID:10078207
- Muscle cell-specific SWI/SNF ATP-dependent chromatin remodeling complex, ACTL6B-ARID1B-SMARCA2 variant: involved in, NAS PMID:10078207
- Muscle cell-specific SWI/SNF ATP-dependent chromatin remodeling complex, ACTL6B-ARID1B-SMARCA4 variant: involved in, NAS PMID:10078207
- Neural progenitor-specific SWI/SNF ATP-dependent chromatin remodeling complex, ARID1A-SMARCA2 variant: involved in, NAS PMID:10078207
- Neural progenitor-specific SWI/SNF ATP-dependent chromatin remodeling complex, ARID1A-SMARCA4 variant: involved in, NAS PMID:10078207
- Neural progenitor-specific SWI/SNF ATP-dependent chromatin remodeling complex, ARID1B-SMARCA2 variant: involved in, NAS PMID:10078207
- Neural progenitor-specific SWI/SNF ATP-dependent chromatin remodeling complex, ARID1B-SMARCA4 variant: involved in, NAS PMID:10078207
- Neuron-specific SWI/SNF ATP-dependent chromatin remodeling complex, ARID1A-SMARCA2 variant: involved in, NAS PMID:10078207
- Neuron-specific SWI/SNF ATP-dependent chromatin remodeling complex, ARID1A-SMARCA4 variant: involved in, NAS PMID:10078207
- Neuron-specific SWI/SNF ATP-dependent chromatin remodeling complex, ARID1B-SMARCA2 variant: involved in, NAS PMID:10078207
- Neuron-specific SWI/SNF ATP-dependent chromatin remodeling complex, ARID1B-SMARCA4 variant: involved in, NAS PMID:10078207
- PCAF histone acetylase complex: involved in, IEA
- PCAF-containing ATAC complex: involved in, IEA
- Polybromo-associated SWI/SNF ATP-dependent chromatin remodeling complex, ACTL6A variant: involved in, NAS PMID:10078207
- Polybromo-associated SWI/SNF ATP-dependent chromatin remodeling complex, ACTL6B variant: involved in, NAS PMID:10078207
- SIN3A histone deacetylase complex: involved in, IEA
- SIN3A histone deacetylase complex, ES cell-specific variant: involved in, IEA
- SIN3B histone deacetylase complex: involved in, IEA
- SRCAP chromatin remodeling complex: involved in, IEA
- SWI/SNF ATP-dependent chromatin remodeling complex, ACTL6A-ARID1A-SMARCA2 variant: involved in, NAS PMID:10078207
- SWI/SNF ATP-dependent chromatin remodeling complex, ACTL6A-ARID1A-SMARCA4 variant: involved in, NAS PMID:10078207
- SWI/SNF ATP-dependent chromatin remodeling complex, ACTL6A-ARID1B-SMARCA2 variant: involved in, NAS PMID:10078207
- SWI/SNF ATP-dependent chromatin remodeling complex, ACTL6A-ARID1B-SMARCA4 variant: involved in, NAS PMID:10078207
- SWI/SNF ATP-dependent chromatin remodeling complex, ACTL6B-ARID1A-SMARCA2 variant: involved in, NAS PMID:10078207
- SWI/SNF ATP-dependent chromatin remodeling complex, ACTL6B-ARID1A-SMARCA4 variant: involved in, NAS PMID:10078207
- SWI/SNF ATP-dependent chromatin remodeling complex, ACTL6B-ARID1B-SMARCA2 variant: involved in, NAS PMID:10078207
- SWI/SNF ATP-dependent chromatin remodeling complex, ACTL6B-ARID1B-SMARCA4 variant: involved in, NAS PMID:10078207
- WICH chromatin remodelling complex: involved in, IDA PMID:11980720

Identifier: GO:0006338
Synonyms: chromatin modeling; chromatin modelling; chromatin remodelling
Parent terms: is a chromatin organization
Child terms with annotated genes: nucleosome organization (86); epigenetic regulation of gene expression (308); R-loop processing (10); transcription elongation-coupled chromatin remodeling (18); DNA repair-dependent chromatin remodeling (29)
